Organism: Homo sapiens
Source: Enrichr library PFOCR Pathways 2023
Set type: genes read from a pathway figure of a published paper
Resource: https://pfocr.wikipathways.org/

Genes (9):
CDH1, CXCR4, DLX2, MMP9, MTOR, RGS5, STAT3, WT1, ZEB1

Set: PMC8065873 F4
Study: PMC8065873
